microRNA set: GO0003690 double stranded dna binding
Species: Homo sapiens
Database: miEAA, miRWalk GO mature

microRNAs (172):
hsa-miR-30c-5p, hsa-miR-1260b, hsa-miR-200b-3p, hsa-miR-92a-3p, hsa-miR-574-5p, hsa-miR-449c-5p, hsa-miR-200c-3p, hsa-miR-181a-5p, hsa-miR-15a-5p, hsa-miR-25-3p, hsa-miR-32-5p, hsa-miR-1226-3p, hsa-miR-130a-3p, hsa-miR-124-3p, hsa-miR-423-3p, hsa-miR-34b-5p, hsa-miR-222-3p, hsa-let-7d-5p, hsa-miR-148b-3p, hsa-miR-218-5p, hsa-miR-590-3p, hsa-miR-196b-5p, hsa-miR-27a-3p, hsa-miR-1292-5p, hsa-miR-499a-5p,
hsa-miR-204-5p, hsa-miR-335-5p, hsa-miR-193a-5p, hsa-miR-100-5p, hsa-miR-149-5p, hsa-miR-29b-3p, hsa-miR-320a-3p, hsa-miR-181c-5p, hsa-miR-24-3p, hsa-miR-155-5p, hsa-miR-766-3p, hsa-miR-760, hsa-miR-23b-3p, hsa-miR-548b-3p, hsa-let-7c, hsa-mir-31, hsa-miR-106b-5p, hsa-miR-375-3p, hsa-miR-877-5p, hsa-miR-346, hsa-miR-92b-3p, hsa-miR-93-5p, hsa-miR-339-5p, hsa-miR-182-5p, hsa-miR-877-3p,
hsa-miR-505-3p, hsa-miR-193b-3p, hsa-miR-31-5p, hsa-miR-615-3p, hsa-miR-324-3p, hsa-miR-191-5p, hsa-miR-214-3p, hsa-miR-328-3p, hsa-miR-331-3p, hsa-miR-378a-5p, hsa-miR-331-5p, hsa-miR-212-3p, hsa-miR-18a-3p, hsa-miR-125a-5p, hsa-miR-192-5p, hsa-miR-9-5p, hsa-miR-320b, hsa-miR-1249-3p, hsa-miR-15b-5p, hsa-miR-1307-3p, hsa-miR-18a-5p, hsa-miR-17-5p, hsa-miR-150-5p, hsa-miR-223-3p, hsa-miR-130b-3p,
hsa-miR-210-3p, hsa-miR-1296-5p, hsa-miR-423-5p, hsa-miR-605-5p, hsa-miR-19b-3p, hsa-miR-378a-3p, hsa-miR-148a-3p, hsa-miR-10b-5p, hsa-miR-203a-3p, hsa-miR-188-5p, hsa-miR-221-3p, hsa-miR-326, hsa-miR-1236-3p, hsa-let-7b-5p, hsa-miR-941, hsa-miR-215-5p, hsa-miR-93-3p, hsa-miR-26b-5p, hsa-miR-30b-5p, hsa-miR-421, hsa-miR-34c-5p, hsa-let-7a-5p, hsa-miR-663a, hsa-miR-22-3p, hsa-miR-16-5p,
hsa-miR-33a-5p, hsa-miR-133a-3p, hsa-miR-199a-5p, hsa-miR-1229-3p, hsa-let-7g-5p, hsa-miR-101-3p, hsa-miR-451a, hsa-miR-342-3p, hsa-miR-484, hsa-miR-141-3p, hsa-let-7f-5p, hsa-miR-23a-3p, hsa-miR-26a-5p, hsa-miR-128-3p, hsa-miR-137-3p, hsa-miR-140-5p, hsa-miR-671-5p, hsa-miR-7-5p, hsa-miR-542-5p, hsa-miR-296-3p, hsa-miR-96-5p, hsa-miR-30a-5p, hsa-miR-106b-3p, hsa-miR-145-5p, hsa-miR-769-5p,
hsa-miR-135b-5p, hsa-miR-92a-1-5p, hsa-miR-135a-5p, hsa-miR-429, hsa-miR-374a-5p, hsa-miR-183-5p, hsa-miR-940, hsa-miR-1-3p, hsa-miR-200a-3p, hsa-miR-625-5p, hsa-miR-20a-5p, hsa-miR-103a-3p, hsa-miR-34a-5p, hsa-miR-34b-3p, hsa-miR-448, hsa-miR-199a-3p, hsa-miR-301b-3p, hsa-miR-324-5p, hsa-miR-197-3p, hsa-miR-302b-3p, hsa-miR-186-5p, hsa-miR-132-3p, hsa-miR-107, hsa-miR-373-3p, hsa-miR-181d-5p,
hsa-miR-935, hsa-miR-361-5p, hsa-miR-146a-5p, hsa-miR-181b-5p, hsa-miR-153-3p, hsa-miR-98-5p, hsa-miR-744-5p, hsa-miR-99b-5p, hsa-miR-196a-5p, hsa-miR-425-5p, hsa-miR-133b, hsa-miR-21-5p, hsa-let-7e-5p, hsa-miR-122-5p, hsa-miR-532-3p, hsa-miR-29c-3p, hsa-miR-652-3p, hsa-let-7c-5p, hsa-miR-134-5p, hsa-miR-125b-5p, hsa-miR-205-5p, hsa-miR-146b-5p
